Gene list: PMC3958134-tx400402j Si 004.xlsx-PS up-Unnamed 7
Species: Homo sapiens
Database: Enrichr library Rummagene signatures
Study: PMC3958134
Set type: gene sets mined from supplementary tables of open-access papers
Resource: https://rummagene.com/

Labelled up (597):
NEFL, PLXNA2, C8orf44-SGK3, HPDL, SLC7A10, FGD5, SLC35G2, PCDH10, TAC1, PLOD2, NEFM, GNAS, DPP10, PDK1, MYCN, TFAP2C, PDE4D, SOSTDC1, PFKP, STC1, ATP10B, NEGR1, ANXA2, RHOJ, SLC1A3,
NPPB, DCX, TKTL1, PXDC1, FAM114A1, DOCK9, ZYG11A, ELMOD1, PDE3A, VASH2, CYRIA, S100A6, GPR160, DACH2, PLCE1, AMIGO2, PDPN, PRRG1, DENND4A, ARRB1, DNER, KIT, GPM6A, OLFML3, BAG2,
MT2A, GABRB2, ADORA2B, ANXA11, CYP1A1, COL14A1, RIPOR2, ZNF750, EPB41L5, HLA-DQB1, EPSTI1, DUSP5, ANXA2P2, SCNN1G, SLC16A4, KLF15, LGALS3, RIMS2, ONECUT2, ITPR2, ADAM28, CDC50B, PDLIM1, RADX, NWD2,
CALCA, TSHZ1, CA8, CEP85L, G0S2, CPED1, FN1, SLC7A11, ATP8B1, MBNL1, FAM89A, THRB, SEC24D, PYGL, HSPA12A, DLC1, ST8SIA4, LMF1, RIOX2, AK4, STEAP1, RELN, FAM13C, GATA3, TMEM255A,
ODAD3, USP28, SEMA3C, RBMS3, GREM1, MUC15, HK2, FOXG1, PRSS12, SLC16A3, TTC29, SGK3, NME8, CDON, SLC1A1, PITX2, KRT18, RASGRP2, RAB29, CPVL, NFIA, DNM3, RHOBTB3, LPAR6, RND3,
LYSMD2, IRF6, SPINK2, SOX9, MBNL3, RNF43, KITLG, AKR1C3, PCDH9, UNC5C, BAZ1A, FABP3, GLT8D2, FABP5, SLCO4C1, CHL1, NPNT, SP140L, CYP26B1, CCDC3, DYNC1I1, SNAP25, CNTN1, RAB31, TRIM38,
NMRK1, BBS9, TENT5B, ITGA9, SLC10A4, DTNA, BCHE, GPR155, NABP1, OPCML, RBP1, MCL1, NRIP1, RIMBP2, ARAP2, SUSD3, KCTD12, MACC1, SP140, TMOD2, ANKRD1, RFTN2, FUT4, MAF, ALKAL2,
MCC, NSG1, SFMBT2, PHLDA2, NFE2L3, NPR3, MICA, RHOB, COL1A2, CEBPD, PNLIPRP2, DCC, DPPA5, CTHRC1, ASB9, AK4P3, CRIP1, ADGRB3, SCG3, ANG, ERP27, ALDH1L2, MAOA, F2RL1, CYP1B1,
EPAS1, SEL1L3, FKBP1C, SLC16A7, DACT1, SLIT1, PRNP, AKR1C2, FBXO2, OSBPL10, COL5A3, TMEM64, ESRP1, RPRML, JAZF1, HAS2, ENO1, LHFPL6, BHLHE40, VAMP8, KLRG2, KLHL41, MT1X, GABRB3, KLKB1,
DEPTOR, FOXD3, ETS1, LACC1, ALCAM, LAYN, CD302, TNFSF11, WIPI1, SELENOP, CHODL, SPAG6, SCGB3A2, SIX1, COL5A2, TOX, SH2D5, GABRA2, TC2N, AFAP1L1, FBXL16, ELF5, ZFP42, ACSL1, GUCY1B1,
UCHL3, BEX2, MYLIP, TACSTD2, PDLIM3, IDH3A, CXCL5, CDH10, DCAF4L1, PAX7, PDE4DIP, SDF2L1, VAV3, AP1S3, VGLL1, SLC4A11, FAM110C, GSTM3, ADAMTS1, ELK3, PLAT, GALNT18, CEP126, GLS, TAGLN2,
RASEF, FAR2, LY75-CD302, DHRS2, RFLNB, DLX3, MSX2, EIF4EBP1, BAMBI, LRRN3, PTGER3, LYPD6, NMNAT2, LZTS1, IFITM3, ARHGEF3, FAM162B, WIF1, SLC35D3, GNG4, ADGRL4, AKR1C1, PPP1R3C, ATF3, OLFML2B,
KIRREL3, BACE2, SPINK1, CALB1, WFDC2, COL6A3, SLC46A3, SLIT2, CHST15, NANOG, SGMS2, PCDH20, PLAAT1, FLT1, BNIP3, CLDN4, SAT1, GPR37, MATCAP2, GLRX2, MEF2C, MCOLN3, COLEC12, HCK, SOX10,
RAB20, CDH18, CPE, ZIC3, EDNRB, SCN1A, INSC, CORO2A, NANOGP1, STMN2, LPAR3, PPIC, SLC27A6, BMP4, TACC1, PLAU, JPH1, JUN, FABP5P3, SLC39A8, CLDN10, PPP2R2C, CHRM3, KLF5, POLR3G,
PRKCH, CDH1, ST8SIA3, TRNP1, NQO2, SEMA3E, PYHIN1, SLC30A4, PDIA5, ADAMTS15, RAB27B, CHCHD4, SPP1, GJA3, HACD1, STEAP1B, PGK1, ATP6V0D2, INPP4B, NANS, KRT8, SLFN12, SLITRK6, HOPX, SRPX,
SYNM, S100A10, ANGPT1, FAM241A, CHN2, PAQR5, RAB40B, ELF3, TCF24, DPYD, LINGO2, CXCL12, UGT8, GALNT3, EDNRA, BDNF, GAP43, MICB, GADD45A, LRRC17, RGS5, RNASE4, SYNPR, RGCC, CAV1,
SPOCK1, ABCB6, LGALS8, KANK4, LRP11, BCL11A, PREX1, NPY, GRHL3, PMAIP1, CYB5A, TIFA, NOG, AKR1C4, ENC1, SFN, EGFR, DKK3, BMP5, SCFD2, TNN, FOXC1, COMTD1, ASXL3, SERPINB9,
SLC7A5, PLD1, SLC2A3, NOCT, SLC25A30, COBL, DEPDC7, FABP7, DCAF4L2, TENT5C, OLFM3, ELAVL3, NETO1, MUC4, CHAC2, TRIM14, ITGA8, P4HA2, ERBB3, HGF, DUSP10, IFI30, MEOX1, SNCA, HSPA4L,
SGPP1, CR1L, SLC19A3, TFAP2B, IFITM1, MGARP, ABAT, ITIH5, PKM, PLA2G4A, CAV2, SLC2A14, PRDM1, EYA1, LY75, CLSTN2, ITM2A, PPP1R14C, OSTF1, MID1IP1, EDN1, NLN, ANKH, HNMT, ASTN2,
CLIC6, RHOQ, ADGRG6, CD9, STYK1, PPM1J, NPTX2, ALX1, RAB40A, CYTL1, SCN4B, TPD52L1, NRXN1, PPARA, ESRRG, S100A11, TEX15, GYPC, MSX1, RAB3C, CPNE4, EHD4, LRRC4C, LYN, ATRNL1,
NR3C1, TMEFF2, ARHGAP6, GJB2, RAB40AL, GRHL2, SLC43A1, SLC40A1, FGFBP3, PRKCA, ARID5B, BEX1, JCAD, SLC25A12, SOX8, POSTN, ITPR1, GBX2, N4BP2L1, FKBP1A, CDK6, HAPLN1, CNMD, TWIST1, RUNDC3B,
LNX1, RORB, WNT4, CHGB, EPB41L3, SULT1C2, CASP8, CCNA1, PARM1, PLP2, TMEM154, CA3, ARHGAP18, CNRIP1, LACTB, SLC8A1, AJAP1, NAV3, SYTL4, TRIM9, CFAP95, PDGFRA, PAX3, TFPI, GPD1L,
TRPS1, USP43, CDCA7L, CRABP1, GALE, MNS1, GMFG, MNDA, KLF9, LYST, DENND2C, LAMA4, BMPER, SMARCA2, MTCL3, TRIB3, KCNK1, VGLL3, EOGT, RCAN1, THBS2, TNIK, CLDN11, CDH11, DCAF4,
TFAP2A, PRKCB, GNG11, MYOF, CXCL6, TENM1, ACSM3, PPARGC1A, RAC2, EYA4, ENPP2, SAMD4A, ASPHD1, EMP1, CR1, FKBP14, L1TD1, SLFN12L, NANOGP8, HLA-DQB2, SEPTIN6, SNAI2
